Organism: Homo sapiens
Source: miEAA, miRPathDB KEGG mature

microRNAs (36):
hsa-miR-126-3p hsa-miR-1268a hsa-miR-1268b hsa-miR-143-3p hsa-miR-145-5p hsa-miR-146a-5p hsa-miR-148a-3p hsa-miR-148b-3p hsa-miR-152-3p hsa-miR-196b-3p hsa-miR-204-5p hsa-miR-211-5p hsa-miR-224-5p hsa-miR-2392 hsa-miR-29b-3p hsa-miR-30a-3p hsa-miR-34a-5p hsa-miR-365a-3p hsa-miR-381-5p hsa-miR-425-3p hsa-miR-433-3p hsa-miR-448 hsa-miR-4632-3p hsa-miR-4643 hsa-miR-5089-3p
hsa-miR-520g-5p hsa-miR-585-3p hsa-miR-626 hsa-miR-663a hsa-miR-6733-3p hsa-miR-6763-3p hsa-miR-6821-5p hsa-miR-6876-3p hsa-miR-7-5p hsa-miR-885-5p hsa-miR-9-3p

microRNA set: Natural killer cell mediated cytotoxicity
